Charcot-Marie-Tooth disease axonal type 2CC
Xenopus tropicalis, Alliance of Genome Resources disease annotations

A Charcot-Marie-Tooth disease type 2 that has material basis in heterozygous mutation in the NEFH gene on chromosome 22q12.

Identifier: DOID:0110180
Synonyms: Charcot-Marie-Tooth neuropathy, type 2CC; CMT2CC
Parent terms: is a Charcot-Marie-Tooth disease type 2; is a autosomal dominant disease
Evidence codes: IEA electronic annotation

Associated genes (1):
- nefh (neurofilament heavy chain): implicated via orthology, IEA based on NEFH (Hsa)
